GDA (Homo sapiens): relations recorded in curated interaction databases

GDA interacts with AAR2 (BioGRID) [PMID 28515276]; ABAT (BioGRID) [PMID 26344197]; AKT1 (BioGRID) [PMID 16027165]; AMDHD1 (BioGRID) [PMID 26344197]; AP1G1 (BioGRID) [PMID 26344197]; ASNS (BioGRID) [PMID 26344197]; ATRIP (BioGRID) [PMID 26344197]; BCCIP (BioGRID) [PMID 22863883]; C11orf58 (BioGRID) [PMID 22863883]; CALCOCO2 (BioGRID) [PMID 33545068]; CIAPIN1 (BioGRID) [PMID 26344197]; CSE1L (BioGRID) [PMID 22863883]; DLG1 (HPRD) [PMID 10595517]; DLG3 (IntAct/BioGRID/HPRD) [PMID 10542258]; DLG4 (HPRD) [PMID 10595517]; DTX3 (IntAct/BioGRID) [PMID 28514442, 33961781]; EFTUD2 (BioGRID) [PMID 28515276]; EIF5A (BioGRID) [PMID 22863883]; ESR1 (BioGRID) [PMID 33961781]; FAHD1 (BioGRID) [PMID 26344197]; FTH1 (BioGRID) [PMID 33961781]; GLS (BioGRID) [PMID 22863883]; GNS (BioGRID) [PMID 22863883]; GOT1 (BioGRID) [PMID 33961781]; HERC3 (IntAct/BioGRID) [PMID 28514442, 33961781].
GDA interacts with HSPD1 (BioGRID) [PMID 22863883]; KIF14 (BioGRID) [PMID 31586073]; KYNU (BioGRID) [PMID 22863883]; LARS1 (BioGRID) [PMID 26344197]; LCMT2 (BioGRID) [PMID 26344197]; LDHAL6B (BioGRID) [PMID 22863883]; MAPT (IntAct) [PMID 35063084]; MATN3 (IntAct/BioGRID) [PMID 28514442, 33961781]; MCM2 (BioGRID) [PMID 25963833]; MVD (BioGRID) [PMID 22863883]; NAGK (BioGRID) [PMID 22863883]; NHERF1 (BioGRID) [PMID 22863883]; NPEPL1 (BioGRID) [PMID 26344197]; OR13C3 (BioGRID) [PMID 33961781]; OR2A4 (BioGRID) [PMID 33961781]; PEPD (BioGRID) [PMID 22863883]; PIH1D1 (BioGRID) [PMID 28515276]; PPP4R3A (BioGRID) [PMID 33961781]; RPS6KA3 (BioGRID) [PMID 22863883]; RPS6KB1 (BioGRID) [PMID 33961781]; SH2D4A (BioGRID) [PMID 33961781]; SLC13A2 (BioGRID) [PMID 33961781]; SLC38A6 (BioGRID) [PMID 33961781]; SMS (BioGRID) [PMID 22863883]; SNTA1 (BioGRID) [PMID 15123239].
GDA interacts with SORD (BioGRID) [PMID 22863883]; SPMIP4 (IntAct/BioGRID) [PMID 28514442, 33961781]; SRSF11 (BioGRID) [PMID 33961781]; STPG2 (BioGRID) [PMID 33961781]; TAX1BP1 (BioGRID) [PMID 33545068]; TEFM (BioGRID) [PMID 33961781]; TEPSIN (IntAct) [PMID 32073997]; TEX13A (BioGRID) [PMID 33961781]; TIPRL (BioGRID) [PMID 26344197]; TSPAN6 (BioGRID) [PMID 33961781]; UBA1 (BioGRID) [PMID 26344197]; VIRMA (BioGRID) [PMID 29507755]; ZNF154 (BioGRID) [PMID 33961781].